Compounds and their targets, Probes & Drugs
Organism: Homo sapiens

ML087: ALPL (biochemical pActivity 6.42)
ML028: ALPL (biochemical pActivity 6.62; cellular pActivity 6.72); SMN1 (biochemical pActivity 6.8); LMNA (biochemical pActivity 5.2)
PD217166: ALPL (biochemical pActivity 7.02); IAP (biochemical pActivity 5.9); CA2 (biochemical pActivity 7.0)
SBI-425: ALPL (biochemical pActivity 7.39)
ML039: ALPL (biochemical pActivity 8.3)
DS-1211: ALPL (inhibitor)
PD194510: ALR1 (covalent)
PD194511: ALR1 (covalent)
IMAZAQUIN: ALS (biochemical pActivity 5.52)
FLUMETSULAM: ALS (biochemical pActivity 6.44)
TRIBENURON METHYL: ALS (biochemical pActivity 6.6); ILV2 (biochemical pActivity 6.4)
Chlorimuron-ethyl: ALS (biochemical pActivity 8.04); ILV2 (biochemical pActivity 8.48)
SULFOMETURON: ALS (biochemical pActivity 8.61)
Bensulfuron-methyl: ALS1 (biochemical pActivity 6.7); ALS2 (biochemical pActivity 6.7); ILV2 (biochemical pActivity 8.36)
PD194333: AMAN6 (inhibitor; covalent); ENM (inhibitor; covalent)
PD182550: AMD1 (biochemical pActivity 5.3)
PD182543: AMD1 (biochemical pActivity 6.22)
CGP-40215A: AMD1 (biochemical pActivity 7.21); AOC1 (biochemical pActivity 6.08)
PD178512: AMD1 (biochemical pActivity 7.26)
PD129858: AMD1 (biochemical pActivity 8.22)
MITOGUAZONE: AMD1 (inhibitor; biochemical pActivity 6.0); AOC1 (biochemical pActivity 5.82)
SARDOMOZIDE: AMD1 (inhibitor; biochemical pActivity 8.3); NR3C1 (antagonist)
NSC11991: AMPC (biochemical pActivity 4.0)
WAY-272529: AMPC (biochemical pActivity 4.0)
WAY-345143: AMPC (biochemical pActivity 4.0)
WAY-353156: AMPC (biochemical pActivity 4.0)
WAY-334311: AMPC (biochemical pActivity 4.0)
WAY-309149: AMPC (biochemical pActivity 4.0)
WAY-304233: AMPC (biochemical pActivity 4.0)
CL-416433: AMPC (biochemical pActivity 4.0)
WAY-312687-A: AMPC (biochemical pActivity 4.0)
PD226209: AMPC (biochemical pActivity 4.0)
PD227607: AMPC (biochemical pActivity 4.0)
PD227738: AMPC (biochemical pActivity 4.0)
PD231445: AMPC (biochemical pActivity 4.0)
PD231775: AMPC (biochemical pActivity 4.0)
PD121029: AMPC (biochemical pActivity 4.0); GAA (biochemical pActivity 4.6)
PD233754: AMPC (biochemical pActivity 4.0); GAA (biochemical pActivity 6.75)
WAY-625058: AMPC (biochemical pActivity 4.0); KDM4E (biochemical pActivity 4.45); NPSR1 (biochemical pActivity 4.9)
WAY-640360: AMPC (biochemical pActivity 4.0); LMNA (biochemical pActivity 4.45)
